# GOBP_LEUKOCYTE_DIFFERENTIATION

Organism: Homo sapiens
Source: MSigDB 2026.2.Hs, GO biological process

leukocyte differentiation

Members (532):
ABL1, ACIN1, ACTB, ACTL6A, ACTL6B, ADAM10, ADAM17, ADAM8, ADGRG3, ADIPOQ, AGER, AICDA, AIRE, AMBRA1, ANXA1, ANXA2, AP3B1, APCS, APP, AQP8, ARID1A, ARID1B, ARID2, ARID3C, ASCL2,
ATF2, ATM, ATP6AP1, ATP7A, AXL, BAP1, BATF, BATF2, BATF3, BCL6, BGLAP, BLNK, BMI1, BMP2, BMP4, BRD2, BRD4, BRD7, BTK, BTNL3, BTNL8, C1QC, CALCA, CAMK4, CARTPT,
CASP8, CBFA2T3, CBFB, CCL19, CCL3, CCN4, CCR1, CCR2, CCR6, CCR7, CD1D, CD2, CD27, CD28, CD3D, CD3E, CD3G, CD4, CD46, CD69, CD74, CD79A, CD79B, CD80, CD81,
CD86, CD8A, CDC42, CDH17, CDK6, CDKN2A, CEACAM1, CEBPA, CEBPB, CEBPE, CEBPG, CFB, CFLAR, CHD7, CLCF1, CLEC12A, CLPB, CLPTM1, CORO1C, CR1, CR2, CRACR2A, CRTAM, CSF1, CSF1R,
CSF2, CSF3, CTLA4, CTNNBIP1, CTSL, DCAF1, DCSTAMP, DDRGK1, DHRS2, DLK1, DLL1, DLL4, DNAJB9, DOCK10, DOCK11, DUSP10, DUSP18, EEIG1, EFNA2, ENTPD7, EOMES, EP300, EPHA2, ERFE, EVI2B,
EZH2, F2RL1, FADD, FANCA, FARP2, FBN1, FBXW7, FCGR2B, FCRL3, FES, FLT3, FLT3LG, FNIP1, FOS, FOXJ1, FOXN1, FOXO3, FOXP1, FOXP3, FSTL3, GAB2, GAS6, GATA1, GATA2, GATA3,
GLI2, GLI3, GLO1, GPHRA, GPHRB, GPR137, GPR137B, GPR183, GPR55, GPR65, GPS2, HAX1, HCLS1, HDAC4, HDAC5, HDAC9, HHEX, HLA-B, HLA-DRA, HLA-DRB1, HLA-G, HMGB1, HOXA7, HSF1, ICOS,
ICOSLG, ID2, IFI16, IFNA2, IFNB1, IFNG, IFNL1, IGHE, IGHM, IGSF23, IHH, IKZF1, IKZF3, IL10, IL11, IL11RA, IL12B, IL12RB1, IL13RA1, IL15, IL17A, IL18, IL18R1, IL18RAP, IL1A,
IL1B, IL1R2, IL1RAP, IL2, IL20, IL20RA, IL20RB, IL21, IL23A, IL23R, IL27, IL2RA, IL2RB, IL2RG, IL31RA, IL33, IL33R, IL34, IL36B, IL4, IL40, IL4I1, IL4R, IL5, IL6,
IL6R, IL6ST, IL7, IL7R, INHA, INHBA, INPP5D, IREB2, IRF1, IRF2BP2, IRF4, IRF7, IRF8, ITGA4, ITGA9, ITGB1, ITK, JAG2, JAGN1, JAK1, JAK3, JMJD1C, JUNB, KAT2A, KAT5,
KAT7, KCNK18, KDM1A, KISS1, KISS1R, KIT, KLF6, KLHL25, KLRC1, KMT2A, LAG3, LAPTM5, LBR, LCK, LEF1, LEP, LEPR, LFNG, LGALS1, LGALS9, LIF, LIG4, LILRB1, LILRB2, LILRB3,
LILRB4, LMBR1L, LOXL3, LRRC17, LRRC8A, LTF, LY6D, LY9, LYL1, LYN, MAFB, MALT1, MAPK14, MDK, MEN1, METTL14, METTL3, MFNG, MIR125B1, MIR145, MIR21, MIR223, MIR30B, MIR486-1, MMP14,
MMP9, MR1, MS4A1, MSH2, MT1G, MTOR, MYB, MYC, MYH9, NCAPH, NCKAP1L, NEDD9, NFAM1, NFATC3, NFE2L2, NFIL3, NFKBID, NFKBIZ, NHEJ1, NKAP, NLRP3, NOTCH2, NPM1, NR3C1, NRROS,
OCSTAMP, OPA1, OSCAR, OSTM1, P2RX5, PARP1, PAX5, PBRM1, PBX1, PCID2, PCK1, PDE1B, PDE2A, PDP2, PF4, PHF10, PHF14, PIK3CD, PIK3R1, PIK3R2, PIK3R3, PIK3R6, PIR, PLA2G3, PLCG2,
PNP, POU2AF1, POU4F1, POU4F2, PPARG, PPARGC1B, PPP3CA, PRDM1, PRDM16, PRELID1, PRKCA, PRKCZ, PRKDC, PRR7, PRTN3, PRXL2A, PSG9, PSMA1, PSMA2, PSMA3, PSMA4, PSMA5, PSMA6, PSMA7, PSMB1,
PSMB10, PSMB11, PSMB2, PSMB3, PSMB4, PSMB8, PSMB9, PTCRA, PTGER4, PTK2B, PTPN2, PTPN22, PTPRC, PTPRJ, QKI, RABL3, RAG1, RAG2, RARA, RASGRP1, RC3H1, RC3H2, RELB, RHOA, RHOH,
RIPK1, RIPK3, RORA, RORC, RPTOR, RRAS, RSAD2, RUNX1, RUNX3, RXRA, SART1, SBNO2, SCART1, SEMA4A, SFRP1, SH3PXD2A, SH3RF1, SHH, SIGLEC15, SIRT1, SLAMF1, SLAMF6, SLAMF8, SLC25A5, SLC39A7,
SLC4A2, SMAD7, SMARCA2, SMARCA4, SMARCB1, SMARCC1, SMARCC2, SMARCD1, SMARCD2, SMARCD3, SMARCE1, SMC2, SMC4, SNX10, SOCS1, SOCS3, SOCS5, SOD1, SOX12, SOX13, SOX4, SPI1, SPIB, SPINK5, SPN,
SRC, SRP54, ST3GAL1, STAC2, STAT3, STAT4, STAT5A, SYK, SYVN1, TAL1, TAOK3, TBK1, TBX21, TCF3, TCF7, TCTA, TESC, TESPA1, TET2, TF, TFE3, TFRC, TGFB1, TGFBR2, THEMIS,
THOC5, TLR2, TLR3, TLR4, TLR9, TM4SF19, TMEM131L, TMEM176A, TMEM176B, TMEM178A, TMEM64, TMEM98, TNF, TNFAIP6, TNFRSF11A, TNFSF11, TNFSF13B, TNFSF18, TNFSF4, TNFSF8, TNFSF9, TOP2B, TOX, TPD52, TRAF3IP2,
TRAF6, TREM2, TRIB1, TRPM2, TYROBP, UBASH3B, UBD, UCP2, USP44, VCAM1, VEGFA, VNN1, VPS54, VSIR, XBP1, XRCC6, YY1, ZAP70, ZBTB1, ZBTB16, ZBTB35, ZBTB46, ZBTB7A, ZBTB7B, ZC3H12A,
ZC3H8, ZFP36L1, ZFP36L2, ZFPM1, ZMIZ1, ZNF675, ZNF683

Exact source: GO:0002521
